# phospholipid-translocating ATPase activity (GO:0004012)

Organism: Danio rerio
Source: FishEnrichr library GO Molecular Function 2018
Set type: genes annotated to a Gene Ontology molecular function

Genes (18):
- atp10a (ATPase phospholipid transporting 10A)
- atp10b (ATPase phospholipid transporting 10B)
- atp10d (ATPase phospholipid transporting 10D)
- atp11a (ATPase phospholipid transporting 11A)
- atp11c (ATPase phospholipid transporting 11C (ATP11C blood group))
- atp8a1 (ATPase phospholipid transporting 8A1)
- atp8a2 (ATPase phospholipid transporting 8A2)
- atp8b1 (ATPase phospholipid transporting 8B1)
- atp8b2 (ATPase phospholipid transporting 8B2)
- atp8b3 (ATPase phospholipid transporting 8B3)
- atp8b4 (ATPase phospholipid transporting 8B4)
- atp8b5a (ATPase phospholipid transporting 8B5a)
- atp9b (ATPase phospholipid transporting 9B)
- cdc50aa (cell division cycle 50 P4-ATPase accessory subunit Aa)
- cdc50ab (cell division cycle 50 P4-ATPase accessory subunit Ab)
- cdc50c (Cdc50 family member C)
- si:dkey-211e20
- tmem30b (transmembrane protein 30B)
